regulation of defense response
Sus scrofa, Gene Ontology annotations

Any process that modulates the frequency, rate or extent of a defense response.

Identifier: GO:0031347
Parent terms: is a regulation of response to stress
Regulates: regulates defense response
Child terms with annotated genes: regulation of antimicrobial humoral response (4); negative regulation of defense response (136); positive regulation of defense response (269); regulation of innate immune response (308); regulation of defense response to virus (30); regulation of inflammatory response (203); regulation of defense response to fungus (3); regulation of defense response to bacterium (8); regulation of behavioral fear response (3)
Aspect: biological process
Further genes annotated only to more specific terms: 490
Evidence codes: IEA electronic annotation

Genes annotated directly (2):
- FBXL2 (F-box and leucine rich repeat protein 2): involved in, IEA
- LACC1 (laccase domain containing 1): involved in, IEA
